# MP_ABNORMAL_MAST_CELL_DEGRANULATION

Organism: Mus musculus
Source: MSigDB 2026.2.Mm, Mammalian Phenotype Ontology

abnormalities in the exocytosis of secretory granules containing preformed mediators such as histamine, serotonin, and neutral proteases by a mast cell

Members (32):
- Adora3 (adenosine A3 receptor)
- Ccr3 (C-C motif chemokine receptor 3)
- Col17a1 (collagen, type XVII, alpha 1)
- Coro1a (coronin, actin binding protein 1A)
- Dusp1 (dual specificity phosphatase 1)
- Fcgr3 (Fc receptor, IgG, low affinity III)
- Gab2 (growth factor receptor bound protein 2-associated protein 2)
- Inpp5d (inositol polyphosphate-5-phosphatase D)
- Kit (Kit proto-oncogene receptor tyrosine kinase)
- Lat2 (linker for activation of T cells family, member 2)
- Lilrb4a (leukocyte immunoglobulin-like receptor, subfamily B, member 4A)
- Milr1 (mast cell immunoglobulin like receptor 1)
- Mir142 (microRNA 142)
- Mmp24 (matrix metallopeptidase 24)
- Mrgprb2 (MAS-related GPR, member B2)
- Ndst2 (N-deacetylase/N-sulfotransferase (heparan glucosaminyl) 2)
- Nf1 (neurofibromin 1)
- Orai2 (ORAI calcium release-activated calcium modulator 2)
- Ormdl3 (ORM1-like 3 (S. cerevisiae))
- Pak1 (p21 (RAC1) activated kinase 1)
- Pla2g3 (phospholipase A2, group III)
- Pla2g4a (phospholipase A2, group IVA (cytosolic, calcium-dependent))
- Ptgdr (prostaglandin D receptor)
- Ptgds (prostaglandin D2 synthase (brain))
- Ptprc (protein tyrosine phosphatase receptor type C)
- Rhoh (ras homolog family member H)
- Spred1 (sprouty protein with EVH-1 domain 1, related sequence)
- Stim1 (stromal interaction molecule 1)
- Stx3 (syntaxin 3)
- Stxbp2 (syntaxin binding protein 2)
- Trib3 (tribbles pseudokinase 3)
- Vamp8 (vesicle-associated membrane protein 8)

Exact source: MP:0008763
